Ionotropic glutamate receptor pathway
Rattus norvegicus, PANTHER Pathway, Enrichment Map gene sets

Identifier: P00037
Note: members projected from human orthologs

Genes (32):
- Vamp8 (vesicle-associated membrane protein 8)
- Slc17a6 (solute carrier family 17 member 6)
- Grik1 (glutamate ionotropic receptor kainate type subunit 1)
- Snap25 (synaptosome associated protein 25)
- Grin2d (glutamate ionotropic receptor NMDA type subunit 2D)
- Slc1a7 (solute carrier family 1 member 7)
- Grik5 (glutamate ionotropic receptor kainate type subunit 5)
- Gria2 (glutamate ionotropic receptor AMPA type subunit 2)
- Grik2 (glutamate ionotropic receptor kainate type subunit 2)
- Grin2a (glutamate ionotropic receptor NMDA type subunit 2A)
- Grin2b (glutamate ionotropic receptor NMDA type subunit 2B)
- Shank1 (SH3 and multiple ankyrin repeat domains 1)
- Gria3 (glutamate ionotropic receptor AMPA type subunit 3)
- Vamp2 (vesicle-associated membrane protein 2)
- Grik4 (glutamate ionotropic receptor kainate type subunit 4)
- Grin2c (glutamate ionotropic receptor NMDA type subunit 2C)
- Shank3 (SH3 and multiple ankyrin repeat domains 3)
- Slc1a3 (solute carrier family 1 member 3)
- Slc1a6 (solute carrier family 1 member 6)
- Slc1a1 (solute carrier family 1 member 1)
- Stx11 (syntaxin 11)
- Gria4 (glutamate ionotropic receptor AMPA type subunit 4)
- Snap23 (synaptosome associated protein 23)
- Grm2 (glutamate metabotropic receptor 2)
- Grik3 (glutamate ionotropic receptor kainate type subunit 3)
- Slc1a2 (solute carrier family 1 member 2)
- Snap29 (synaptosome associated protein 29)
- Stx19 (syntaxin 19)
- Vamp1 (vesicle-associated membrane protein 1)
- Vamp3 (vesicle-associated membrane protein 3)
- Slc17a8 (solute carrier family 17 member 8)
- Grin1 (glutamate ionotropic receptor NMDA type subunit 1)
